Organism: Homo sapiens
Source: MSigDB 2026.2.Hs, GO biological process

Members (7):
SLC19A2, SLC19A3, SLC22A1, SLC22A2, SLC25A19, SLC44A4, SLC47A1

Set: GOBP_THIAMINE_TRANSMEMBRANE_TRANSPORT
thiamine transmembrane transport
Exact source: GO:0071934
